subcortical band heterotopia
Rattus norvegicus, Rat Genome Database disease ontology annotations

A congenital nervous system abnormality characterized by migration of neurons to ectopic locations in the brain where the neurons form areas that appear as band-like clusters of white tissue underneath the gray tissue of the cerebral cortex.

Identifier: DOID:0111169
Synonyms: band heterotopia; band heterotopia of brain; BH; bilateral subcortical heterotopia; DC syndrome; double cortex
Parent terms: is a congenital nervous system abnormality
Child terms with annotated genes: Subcortical Band Heterotopia, X-Linked (1)
Evidence codes: IAGP association of genotype and phenotype; ISO sequence orthology; ISS sequence or structural similarity

Genes annotated directly (5):
- Eml1 (EMAP like 1): IAGP PMID:9236234; ISO from CTD; ISO from OMIM; 4 more
- Pafah1b1 (platelet-activating factor acetylhydrolase 1b, regulatory subunit 1): ISO from ClinVar PMID:11115846
- Tuba1a (tubulin, alpha 1A): ISO from ClinVar PMID:25741868
- Dcx (doublecortin): ISO PMID:10369164; ISO from ClinVar PMID:10915612
- Eml1<tish>: IAGP PMID:9236234
